# galactose 3-O-sulfotransferase activity

Organism: Macaca mulatta
Source: Gene Ontology annotations
Aspect: molecular function
Evidence codes: IBA biological aspect of ancestor; IEA electronic annotation

Catalysis of the reaction: N-acetyllactosamine + 3'-phosphoadenosine 5'-phosphosulfate = 3-sulfo-N-acetyllactosamine + adenosine 3',5'-bisphosphate. N-acetyllactosamine residues are found in a number of different carbohydrate types. N-acetyllactosamine can also be written as Gal-beta-(1,4)-GlcNAc.

Genes annotated directly (4):
- GAL3ST1 (galactose-3-O-sulfotransferase 1): enables, IEA
- GAL3ST2 (galactose-3-O-sulfotransferase 2): enables, IBA; IEA
- GAL3ST3 (galactose-3-O-sulfotransferase 3): enables, IEA; IBA
- GAL3ST4 (galactose-3-O-sulfotransferase 4): enables, IEA; IBA

Identifier: GO:0050694
Synonyms: Gal-3-O-sulfotransferase activity; galactose 3-O-sulphotransferase activity
Parent terms: is a sulfotransferase activity
Child terms with annotated genes: galactosylceramide sulfotransferase activity (4)
